Meningioma
Homo sapiens, Enrichr library Rare Diseases GeneRIF Gene Lists

Set type: genes associated with a disease
Resource: https://www.ncbi.nlm.nih.gov/gene/about-generif

Genes (145):
NDRG4, MTR, BAP1, FASN, GSTM3, CLDN1, XRCC2, RAD52, CTSB, DLC1, ACKR3, LEPR, SOD1, OGG1, MMP9, ETV6, EGFR, HOXA9, CXCL16, KDR, PON1, BRIP1, PTEN, SFRP1, AKT1,
GSTP1, MUC1, EPB41L3, GSTM1, ERCC2, NF2, SOX10, SMARCE1, XPC, LIG4, NES, FLT1, SMARCB1, ATM, XRCC3, BRAF, SPP1, SLC19A1, WWOX, ERCC4, CDKN1A, CD274, RUNX3, NCF2, TRAF7,
CYP1A1, MLH1, PARP1, MN1, WT1, NDRG2, IL6, AQP4, MKI67, MTHFR, SMO, PTTG1, NBN, MMP2, FGF2, STMN1, KLF4, RB1, NOS1, CTNNB1, PTCH1, CASP8, NAB2, EPB41, MDM2,
TERT, TMEM97, MSH2, XRCC1, NRAS, SULT1A1, NOS2, CNR1, PLAUR, ALOX5, ETS1, MPO, STAT6, MEG3, BIRC5, EGF, PDCD10, APC, CA9, ERCC5, IGF1, TYMS, MGMT, CADM1, XDH,
MTRR, TP53, RAC1, CHEK2, SOD3, RAC2, CDKN2A, NOS3, SUFU, HLA-A, YAP1, CAV1, TSPO, VEGFA, PTGS2, HIF1A, SSTR2, MLLT10, NQO1, DAB2, MIR200A, ITGA3, TGFB1, SOD2, SPARC,
PTPRJ, GSTT1, CAT, XRCC4, TGM2, STAT3, RAD54L, ERBB2, CCND1, PLAU, MSLN, ALAD, POLB, ELAVL1, NCF4, LPO, CHEK1, TP63, CDH1, CBS
